PD046579
Homo sapiens, Probes & Drugs

Targets (16):
- HTR2B (5-hydroxytryptamine receptor 2B): biochemical pActivity 6.85
- TAAR1 (trace amine associated receptor 1): cellular pActivity 5.7
- HTR1B (5-hydroxytryptamine receptor 1B): biochemical pActivity 6.85
- HTR1F (5-hydroxytryptamine receptor 1F): biochemical pActivity 6.85
- HTR1A (5-hydroxytryptamine receptor 1A): biochemical pActivity 6.85
- HTR5A (5-hydroxytryptamine receptor 5A): biochemical pActivity 6.85
- HTR2C (5-hydroxytryptamine receptor 2C): biochemical pActivity 6.85
- HTR1D (5-hydroxytryptamine receptor 1D): biochemical pActivity 6.85
- HTR4 (5-hydroxytryptamine receptor 4): biochemical pActivity 6.85
- HTR3B (5-hydroxytryptamine receptor 3B): biochemical pActivity 6.85
- HTR2A (5-hydroxytryptamine receptor 2A): biochemical pActivity 6.85
- HTR5BP (5-hydroxytryptamine receptor 5B, pseudogene): biochemical pActivity 6.85
- ADRA1A (adrenoceptor alpha 1A): biochemical pActivity 4.96
- HTR6 (5-hydroxytryptamine receptor 6): biochemical pActivity 6.85
- HTR7 (5-hydroxytryptamine receptor 7): biochemical pActivity 6.85
- HTR3A (5-hydroxytryptamine receptor 3A): biochemical pActivity 6.85
